PTGER4
Homo sapiens, miEAA, miRTarBase mature

microRNAs (10):
hsa-miR-101-3p, hsa-miR-106b-5p, hsa-miR-17-5p, hsa-miR-20a-5p, hsa-miR-20b-5p, hsa-miR-32-5p, hsa-miR-519d-3p, hsa-miR-92a-3p, hsa-miR-92b-3p, hsa-miR-93-5p
